# Prdm15

Organism: Mus musculus (genes given as human orthologs)
Source: Harmonizome dataset JASPAR Predicted Mouse Transcription Factor Targets 2025
Set type: transcription factor
Association: target gene-transcription factor associations predicted using known transcription factor binding site motifs
Measurement: association by computational motif search

Genes (2500):
PRAMEF7, SYCP3, SPIN2B, VN1R5, ZNF34, KRTAP4-5, OR4C15, H2AL3, DEFA6, MSANTD5, SSX4B, EIF1AY, ALYREF, CWC22, OR8K3, PRL, SERPINB9, TAS2R14, KLK1, IFNA7, CSTA, SERPINA3, ZNF429, KRTAP4-3, RNASE3,
OR8G5, SPOP, OR4A16, MRGPRX1, OR5P2, CLDN34, CYP3A5, CDC5L, MAGEA10, OR2AG2, OR5B3, GZMB, OAS1, TRIM5, NLRP4, RDH16, LY6S, PRSS2, LOC107987479, KLRC1, ZNF845, OR7A17, OR14C36, PCDHB5, FAM9B,
PPP1R2B, OR5AN1, OR4B1, OR7G1, MAGEB6, ZNF233, SLC38A1, ANG, H2BC13, HSD3B1, KRTAP4-1, CYP2A7, FPR2, OR5H15, OR10AG1, KRTAP5-2, SERPINB6, KRTAP10-11, KDELR2, CES1, CES2, SLCO1A2, OR2AK2, SIRPB1, PAGR1,
OR5AC2, MUSK, H4C15, AADACL4, ZNF780A, MRPL53, UGT1A3, SERPINB3, OR14A2, RBMY1D, ITGAD, TAS2R10, CD209, TMTC1, RORA, LILRB5, CIMAP1A, KLHL28, TOGARAM1, DTD1, POLG2, RNASE1, CD200R1, ZRSR2, GSDMC,
FA2H, KAT6B, OR10AD1, ACOT1, SPRYD3, OR4K15, IFIT1B, CHIA, SULT2A1, DIDO1, UBL4A, NANOS2, NAT8, CD300LB, IL20, DSG1, TTF2, SERPINB1, IRGM, FMO4, ABCB1, S100A9, OR10G9, TCL1B, RAB38,
SPNS1, TAS2R46, PIGR, INTS10, PMEPA1, MRPL13, BPNT1, ADAM20, ZNF775, SERPINA1, ZNF579, GPR171, OR7G2, SLC22A9, OR2D2, YAE1, OR4X2, ALPK3, OBP2B, MOB1A, KHDC1L, PRR23B, BPIFC, BRMS1L, OR4C45,
OR10A3, ASAP3, HBQ1, UBL5, PHF11, DLC1, ENPP5, ZNF724, H2AB2, JPT2, OR4F17, ADH7, GCDH, ZFP30, QRFPR, TGIF2LY, CPNE2, PTRH2, SH2D7, MNDA, FYN, KRTAP13-3, KIR2DL4, TXNL1, TMPRSS4,
OR4E1, NANOS3, HAVCR1, MAPK14, TAS2R13, PXDN, OR9I1, CHCHD4, MMP1, OR4C16, LIPG, PROSER2, PRR22, TPGS1, CD55, TKT, OR51V1, LIMD1, OR5T3, ERVFRD-1, ATG14, TRIM66, NUTF2, PLOD1, GALNTL6,
TUBB, MICA, FZD8, FCGR2C, NLRP9, ULK4, UNC13D, ABITRAM, DNMT3A, PEX2, HOXB6, KRT6C, TARDBP, HJV, CROT, POTEA, APH1B, CYP4F12, BCL10, ACAD10, PCDHB3, GPCPD1, CLDN18, ZNF768, SEMG2,
CD59, MMD2, OR2A1, TMEM240, DEFB128, CLEC4C, SLC25A15, OR2AP1, ZP2, CLSTN1, HEATR5B, AGMAT, VWA5A, OR51Q1, TRIM61, BPIFA2, RPRD1A, POLDIP3, FGF11, OR2H1, AKR1B10, ASZ1, SLC9A7, LRRC66, UBE2U,
CPA4, TFPI2, BCL2L12, RBM4, PGAP1, AANAT, ASDURF, CCL27, COA7, PCDHB7, RAET1E, SERPINA9, COLEC11, CHLSN, DSPP, SPINK9, FIBP, ETHE1, ANO5, CSF3R, DELE1, PLAGL1, ALG2, GLYCTK, METTL9,
CCM2, NFASC, DMTF1, VSIG4, MPZ, LGALSL, HNF1A, PHF24, MMAB, NPHP3, H2AC4, SOS1, MAP3K21, OXCT1, PSMD14, PEBP4, PMEL, ZIC3, IGFBP5, RIMBP2, UBXN2B, MAN2C1, EEA1, CCNYL1, ORC6,
RGS18, ECI1, FAM90A19, SLC35E4, OR51F2, DMPK, WDR7, ALCAM, RTRAF, ENTPD4, TSC22D4, PARD6G, CATSPERG, P4HA2, PECR, TMEM169, KDM4C, AQP5, TSSK4, TMBIM6, ATP13A3, LHX2, OR52R1, DNAJC8, ANXA8L1,
AEBP2, FYCO1, SHKBP1, OR2AJ1, CIROZ, DPM2, SMC5, MSI1, NOL9, OR8H3, TCEAL6, SMIM35, PEMT, GPA33, FSD2, KYNU, RORC, KBTBD6, NELL2, FEM1C, ABHD17A, PLN, OXCT2, FYB2, MND1,
RLIG1, MTHFD2, TRMT10B, STEAP4, CEND1, PRDX5, MDM4, CD300LF, IFIT3, HCN4, TEKT2, UROD, HACD2, ADCY4, TNFAIP1, IFT20, ZNF561, TBC1D32, REG1B, BIRC5, TRIM6-TRIM34, OVCH2, EXOSC2, SNX14, FCGRT,
FAM181B, TBR1, PLOD2, APOL3, PNMA8B, CCR1, PTGES3, SETDB1, GRIK5, ZNF574, EOMES, COMMD1, C4A, PIGK, CDNF, FGFR1, GOLM2, POU5F1, SIM1, STRA6, CCL19, SLFN11, NEIL3, ZNF892, ZFP90,
REG1A, GPATCH11, NPRL2, STEAP3, LPAR6, SLC2A9, SPINT1, TP53INP2, SMTN, TRIM60, IFNL2, EIF4A3, GAL3ST3, CCDC112, PEDS1, NME3, AGTR1, LRRC37A2, BLM, ADPGK, DSC3, G6PC3, MS4A6A, SAP18, OR2T5,
CPLX1, GRAMD1A, LYPD5, AIMP2, PCDHGB1, COLEC12, GSTM1, MCM7, DNAAF11, IL22, CLEC2D, CATSPERE, TNFRSF10D, AAR2, TMEM26, DUSP10, RRP1B, VEGFC, SLCO6A1, FAIM, CIMAP1C, STYX, NIPAL1, SETSIP, SLC6A8,
HS6ST2, ACTL6B, PLEKHA6, ABHD3, SURF1, SPARC, CAVIN1, LTBP4, MTCH2, MSRB1, HAMP, DNAJB5, VTA1, AMBRA1, CDR2, FCMR, SERINC2, PSEN1, IL2RG, DCUN1D1, GPRC5C, M6PR, HLA-DMB, RNF26, PRICKLE1,
WWOX, CCIN, GAD2, CCDC81, KIRREL3, ANXA6, SSR3, TIGD3, CNGA4, SPPL2A, RPS6KA5, YPEL5, RNF183, PSMA8, SCAMP2, PSMD6, PCDH15, CTAG1B, KHSRP, CAMTA2, CLCN1, STT3A, ESRP1, NKAIN1, DYNC2H1,
DCUN1D5, KANSL3, KRT8, SEC24C, TELO2, ZBED6, ARMC3, ID4, AHI1, AP4S1, GTF2A2, IFT81, AS3MT, PIGO, LDB2, RAD51, PGPEP1L, FBXO16, ZNF575, MMP19, FNDC7, RSPH6A, USH2A, PAPLN, TOMM20L,
ATG5, ATF3, PFKFB4, CALCR, UBA1, ANTXRL, MRO, ATP6V1C1, SAMD11, BCL11B, ADH1B, TRPV1, SNRPD2, PVRIG, VPS35, CCDC57, SLC12A6, FCRL1, IDH3G, TMEM140, ASB7, DNMT3B, RFC5, SLC5A12, LIMK2,
SDHAF1, ZNF286A, SPAG11A, CYP4F3, ARL6IP1, MEIS2, VTN, FAM114A1, CEP15, ARPC2, OCSTAMP, ADAP2, KLHL13, PDP2, AK8, MPND, NPHS2, PNKD, OR5B12, MPG, LRRC3C, ACKR4, GBP6, DPM3, CMPK2,
COX4I2, WNT3, DCAKD, NLRP14, USP49, TOMM34, WDR77, MIURF, TYR, YJU2, PDPK1, CCR3, KLHDC1, CIAPIN1, OR8D1, OR10H2, SLC6A20, TREML2, SLC23A3, TIAM1, NIN, GPX1, ASS1, VPS18, PACRGL,
TRAF3IP2, GPR87, CIB3, ARG2, CENPL, DARS2, SHROOM2, PTGDS, AP1S1, ARF1, GPD1, FOXR1, CEACAM21, CTSC, FSCN1, CCDC120, OR7D4, DNASE1L2, DLK2, DHX35, ACTRT3, LRATD2, SLC24A4, PLEKHA8, RWDD2B,
TNFRSF13B, SIRT3, FKBP11, PABPC3, EPGN, DHH, TM4SF5, CEACAM16, SARS1, MYO5B, ZC3H13, OR6C65, ACSL6, VMP1, HRNR, OR1B1, TYW2, PSMA7, B3GALT2, BCCIP, PCDHGA1, CFAP54, MB21D2, TYSND1, TIMM17A,
SNW1, CDRT4, SNX21, CT45A10, OR10G3, AGA, RBPMS2, SENP6, METAP1D, PABPC1L2B, SLC7A7, SPTSSA, GMPS, SLC60A2, SAP25, NFX1, NVL, CDKL1, ANKK1, PDE7B, CRYBG2, DNMT1, CAPSL, SLCO1B1, WFDC1,
ENDOV, TMEM150B, OR4D10, TEFM, HPN, MED15, DYNC2I1, CCDC74A, MYLK3, MICU3, GIMAP5, NCOA3, VN1R4, DMAP1, SRMS, RETNLB, SF3B6, MAML3, RAB4A-AS1, DCTN5, PALB2, UGT1A6, TP53RK, PIGG, ACOX2,
ALS2CL, HYKK, ERI2, REXO5, SEC22B, PKIB, ARPC1B, LGR4, DCN, BSPH1, CCDC60, PHLDA2, RANBP10, CCDC15, MSRB2, CYB561D2, PPT2, RLIM, GALNT18, GRAMD4, AMIGO1, EPX, PCDHB4, OR2Y1, IL17RC,
ACAA1, PDCD2, MAD2L1BP, ADAMTS2, LYN, GTPBP6, BLZF1, OR5D3, BUB1B, CIDEA, PRKDC, AMPD2, FGGY, CFAP141, WDR62, AGPAT2, TBC1D10A, DDX59-AS1, GGA2, ATP8A2, ACTR5, MYBPC2, NOPCHAP1, HSD17B14, OR5AL1,
BTBD6, MRPL14, SDHAF4, PLCH1, SMIM39, SLC6A5, COL6A6, SERINC5, ARSJ, RAB29, STON2, RAB33B, ACVR2A, ZNF521, ACOT9, KNG1, HSPA14, MSANTD7, VPS72, SPACA6, OOSP2, TEX11, SYCP2, CNIH4, HHIPL2,
NANOS1, SMCHD1, OR4C46, ASCC2, TRIM43B, LMO2, UBXN2A, BPIFA1, ERFE, LRTM3, RSPO2, RHOF, SENP5, OR5M1, SRSF9, TUBGCP3, TMEM200C, OR56A4, PRPF38A, DDX39A, F3, NOP56, PRKAR2A, WDFY4, GABRR2,
CAP1, DRD4, NDUFB6, TPTE, COQ9, NAA15, RHOD, SLC6A4, SGPP2, PCARE, OSCP1, SHISA4, CKS1B, SLCO4C1, TEX19, CTNNB1, NCBP1, PLA2G12B, NPHS1, VPS28, PRKD2, EMC7, MZB1, CAPZA3, DALRD3,
ZC2HC1C, SLC44A4, NGF, PRRC2A, CFAP90, PAPPA, RNF7, NXT2, TBX20, KCNH8, ODAD2, UGT1A7, CBR1, CYP2J2, SLX1A, GSAP, PIGM, PRKCD, KDM6B, IL10RB, CDC27, MYL4, ZNF865, SMARCB1, BEST1,
H2BW1, ZC3H8, ANKRD34C, IGSF8, FXYD4, ATG2A, SAXO5, SH2B2, CD300C, GRIPAP1, DYNC2LI1, TNFSF10, FSIP1, GJA8, TM2D1, TLR7, TESC, FBXW9, KRT5, TRIM22, AIF1, MRPL58, CBLN2, RMC1, PUDP,
CHEK2, ZNF341, H2BC4, OR7E24, ERICH2, TNNI3, PLCL2, KRTAP29-1, NME4, DOK7, ACER3, FIS1, OGG1, HSPA12B, NXPE4, GUCA2A, FTCD, SPAG17, ZAN, GABARAPL1, ENTPD1, PSMA1, LRRC52, SH2D3C, ASB9,
FOXB1, NLRP1, RIPOR3, KIF18A, METTL15, HAO2, TMEM258, UBAP2, DNAH7, RNF125, PHOSPHO1, ASPHD2, HS3ST3B1, KIF2C, IDUA, GRIN3B, RSPH1, PPP2R5A, MRPS27, PTCD2, DPY19L2, IFT70B, TTC34, MMACHC, NFU1,
ZFPM1, OSTN, FASTKD4, FAM167B, AKAP8L, SBNO2, MRPL37, TSLIG1, RBBP4, PIF1, MYO1H, ENTPD6, CLDN8, HAT1, CDHR2, NEB, LPIN2, KCNN1, CSRP1, XRCC4, SURF2, TBC1D8B, SPG11, PPCS, SLC17A7,
HCFC1R1, THOC6, RPS5, ENTPD3, NOL6, PPP1R3C, PTP4A1, TDRD7, SLC25A12, CFP, PFN3, NME8, MSH2, SLC6A3, PLAC8, RRAS2, MLST8, PLP2, DYDC2, QRFP, NUP133, MAPK4, ARAP1, ARHGAP9, LONP2,
FAM171A1, SIPA1L3, MMP28, LAIR1, AHRR, PDE3A, CLRN2, NKAIN3, MCHR1, SPTA1, SEPSECS, THY1, PLB1, SLC16A4, DNAJC14, KRT33A, SPMIP5, ARID1A, IZUMO1, TPM4, TMEM236, OR8K1, DNAJC5G, TRAM2, B3GNT7,
ZNF879, CA8, PPIL2, SCN8A, CCDC89, SULT1C4, TAS2R38, AMH, NFIA, PFKFB1, GPHRA, CD52, NAGK, IL1RAPL2, GAB2, GSX2, PSMD4, EIF4G1, ZC3H11C, CAPN6, LRRTM3, MVK, CFC1B, TTLL6, SEPTIN6,
CHAC2, UBE4A, CCNL1, TGM3, CCDC59, SERINC3, AMPD3, SMIM10L1, RPL39, GRHPR, NHP2, CFAP45, AIRE, SLC4A10, SCAF8, DBH, GDPD4, ABCG8, FBXL15, RNASEH1, NAF1, GDF15, TK1, AFMID, SP9,
MRPS31, SCML4, LARGE2, KIF20B, TXN2, ASIC2, SYNDIG1, ZW10, ANKLE1, TESPA1, MTHFD2L, LXN, HPX, DEGS2, TCEA3, NFKBIZ, DGCR6L, RTCB, FOLR2, CXCL13, PPP2R5E, PTHLH, CACYBP, PER2, AGL,
SLCO2B1, TACR1, MYO1E, TMEM218, CDH15, ZNF18, PLIN4, STX12, FAT4, DHRS4L2, MYF5, SF3B1, TMEM38B, RAB3B, RPS6KA4, ADGRF3, PPP6C, POU3F1, PDE1B, PMPCB, COG3, DOLPP1, SH3PXD2A, TMEM259, NDUFV1,
LRRC17, CNN3, HBA2, OR5D16, PEX26, NUFIP1, SST, ZNF148, NLN, CKAP2L, BIRC2, SEC61B, SELE, ADCK5, PLCD1, PRKCH, SLC13A1, CACNG6, MS4A14, AARS1, SNTG2, TMUB2, GRAP2, MPP3, MAP2K5,
DPP3, PRORP, MUL1, CD22, AMN1, ATP6AP2, TBC1D7, VSIG1, GLUL, ATP6V1G3, FNIP2, GTSE1, GMPPB, PRKCSH, MRPS33, CAMK2G, S100A8, ADGRA1, PSMB6, APOA1, RASSF10, CARD6, KRIT1, SRGAP2, EGLN2,
GCLC, STX1A, IL38, SIKE1, PCDHA13, NT5C, PLEKHH1, PSPC1, FKBP5, L1TD1, CBX7, SSH3, GTF3A, ATOH7, SNX11, TIPIN, AQP2, OR4C6, SMIM13, SSR4, SERPINB10, SUGP2, PCOLCE, MRPS30, LRPPRC,
DGAT2, GALP, S100G, CPA1, OR4D1, DEFB4B, CCL20, KCNQ1, C1QTNF5, UMPS, BACE2, CTNNA2, GPANK1, OR5T2, HSPBAP1, POLD4, CLDN7, INA, SCRN2, IL33R, KRT4, OR2W3, GLP2R, ZCCHC8, DENR,
SSR2, NUDT5, RNF31, IL17RE, SLAMF1, SPATA31H1, CD164L2, CDR2L, EMSY, SFMBT2, PSD4, KCNMB3, SNX30, OR52N5, WNK3, SYT15, ANXA11, PFKFB2, ZP3, DEFB129, LY6E, DYNLRB1, SLC7A4, TMSB10, SGTA,
PACSIN2, HSD17B7, ADAMTS4, RTN3, SMIM33, LRRC49, ANKS3, DNAAF8, MFN2, BAG2, SPATA6L, DNAAF19, SON, LHFPL6, ROGDI, EDIL3, CDKL4, PSMG3, HMCES, FAM8A1, RASGRP4, DDX55, LYG1, INPP4A, UQCC5,
PALM3, FASTKD1, DCBLD2, CATSPERZ, ARL14, SPECC1, SLC8A1, EHMT2, DLL4, TPD52L1, GML, LARS2, SLC41A1, CDH12, INSC, PWP1, PIM2, APMAP, GPR153, ENO2, MRGPRF, TRIM68, SLC25A16, GPRC5D, RCAN3,
NAALADL1, NDUFC1, SH3GL1, VSIG2, POLR2K, HOXC8, SLFN12L, FLII, RNASE10, TMEM86B, PIDD1, CLASP1, PLIN3, CHCHD1, RBMXL1, GBP2, OR52N2, MYO1A, SPATA6, OR11H7, BUD23, KRT19, DLX6, GRB7, KLK12,
STARD5, KRT72, NMT1, MAP7, MRPL30, MRPS35, DHX58, PPM1K, NOP14, CTNS, MYO5A, NDUFA2, ADORA1, NRIP1, LANCL1, TPST2, RBM44, CLASP2, OVCA2, HGH1, JMJD4, TOMM22, MYOF, TMEM33, MCEMP1,
BRCC3, OR1J4, RDH11, PCDH20, DYNLRB2, IZUMO1R, CTTNBP2NL, CLCA2, NLGN1, TBX1, CSTB, NLRP10, ATRN, DNAAF9, ESCO2, CFAP65, TENT5B, SHQ1, SLC22A13, RIMS4, SPMIP4, TBCC, MAD2L1, MYO18B, DIRAS1,
ERC2, OXGR1, HAPLN2, ZMYND10, CLCNKA, PDLIM7, RHOJ, SLC2A5, PPP2CB, PAQR7, ALPP, SAXO1, IGFBP3, XKRX, TUBA4A, BRDT, PRRT2, ENO1, MRM2, BEND3, ZC3H3, NDUFB1, PIH1D1, RCCD1, LDLR,
RGS19, BLCAP, POLR2G, BPI, TRIM38, HUS1, EVL, GLIPR1L1, CCZ1B, CELA2A, OR11H4, SPINK8, SOX30, DPT, ATF6, CHRNA6, CCDC198, OTOP3, PDGFA, HMGCS2, ZNF639, ATP6V1A, SCN3A, VANGL2, MYLK,
KLK6, PAQR5, BRICD5, KATNA1, PRAP1, ITGA7, LVRN, ZSCAN25, CYP7B1, MAP4K2, TMEM186, TWIST2, CSRP3, MAGIX, ZNF274, BMP2K, UBOX5, TOR1B, FASTKD5, PCDHGA5, MRPL11, CDC20B, NCSTN, COPA, CIART,
MPP2, LIPK, SEZ6L2, IL17RA, APLF, S1PR5, LYSMD4, CDK5RAP1, RBM33-DT, CDO1, ZC3H7B, L3MBTL4, ADCY8, UNC13B, IMMT, FTL, RBM38, AACS, LRRC30, DNASE2, PSMG1, TMPRSS5, CD74, CRCP, ASL,
SIK2, PRSS36, TRUB2, GABARAP, PXYLP1, RPP25, ADGRG4, FAM236B, SIGLEC1, NDUFS7, FBXW12, NRBF2, NDUFS2, SLC35F5, NANOG, VRTN, HOXC6, MINDY4, FABP12, PLPPR2, OR56B1, RPL4, SCCPDH, FAM177A1, GOLPH3,
CMTM4, HMBS, DCUN1D4, FAT1, ICE1, USP32, BNIP3, FICD, DNAJC15, ABCC1, RHOBTB2, THBS4, ZNF747, NTMT2, JPH4, SLC25A52, PSORS1C2, OTULINL, DUSP19, NUP35, TECTA, TM4SF20, GLOD4, CCDC152, PLEKHH2,
MRM3, LCA5L, H2AC20, OR10V1, CER1, ZFP14, BLTP3B, MTA3, PDCL, PFKL, TRNT1, HIF3A, CBY2, REG4, ATMIN, SNAP29, PCNP, PNPT1, SYBU, DDX51, LPA, NOC4L, CAVIN2, EI24, TSR3,
GNPTG, CROCC, GOLT1A, TOMM40L, TFAP2C, HBS1L, NOX1, LY6G5C, MT4, KLHL9, USP48, RNF10, CCNT1, SPMIP11, MEIOB, MIGA2, NR3C2, MCL1, ITGB4, UTP3, RANBP2, PPP2R2C, MTX1, MEGF6, ST6GAL2,
THBD, ZKSCAN4, XBP1, CEP57, ANKRD54, ARFGAP1, GTSF1, SYCP1, UTP15, ANKRA2, SRGN, UBE2V2, MYOZ1, GRK6, RPEL1, NPR2, NUDT12, HCFC1, HERPUD1, ZMYND8, THADA, NTSR1, UNC79, PATE2, TRAM1,
CNOT11, TFEB, CMBL, TCF7L2, CEP76, MIGA1, POC1B, JHY, PPP4R3C, RAB8A, OR5K3, FAM178B, SRPX, NDUFS6, MRPL36, PPP1R37, EPCAM, TRMU, UHRF1, MRPS18A, STOX1, ZEB2, SLC66A1, RUSC1, UQCRC2,
PRKAB2, MCM8, TRMT6, NFAT5, LPAR1, GLDN, PSMD13, PFKP, AVIL, DTWD2, MIMS1, RNMT, SDHB, FGF13, CCNT2, NUDCD3, AEN, MATCAP1, ECHDC1, BNIPL, OR5D18, DUSP29, SPIN4, RASEF, OR4D5,
MGARP, SPAM1, MRAP, NRG2, UBE2E2, NDUFS5, IL17F, OR10K1, PLEKHO2, MAPKAPK3, BTF3L4, METTL24, CCDC83, DAGLB, L3MBTL2, PZP, SEMA3E, GLI3, ASB16, ASPDH, OR5C1, ELAC2, IRF4, LDHD, C1QTNF1,
TCTN3, CYP2F1, ENPP7, CFAP69, COL4A4, COL4A3, DYNLT2B, SLC6A18, METTL4, CLCA4, CAMSAP2, ZFP42, KPLCE, MYCBP2, BTBD19, DDI2, TMEM233, MEDAG, CCDC158, RASA3, WASF3, ATP6V1B1, GDAP1, ALG12, MLXIPL,
LYZL2, GCAT, CEP70, ATM, SPINDOC, MRM1, PRSS16, TMEM123, RABL3, GTF2E1, RASL12, FMNL3, EID2B, KCTD11, CXCL12, PRR15L, METAP1, LY6G6F, RNF121, XNDC1N, ACKR3, SYT9, SPATS2L, VHL, GCA,
RDM1, ACP5, FOXO4, CYP39A1, COL6A3, LMTK1, KLF1, ATAD1, RNGTT, GRM4, ZNF260, PCDHA11, SLC25A38, AMHR2, MCC, SLC35B4, TAF2, SLC35C1, GCGR, RUVBL2, ZNF598, ADAMTS8, UBE2D3, SFT2D1, ANAPC5,
NXPH2, MEGF11, POMP, MARCHF8, WASL-DT, CEP192, RASGEF1A, HDGF, NAGPA, SF3B5, PTGIR, LIPF, GIGYF2, CCDC106, ANKRD24, RPL27, ATP6V0A4, DRC4, BOLA1, WTAP, SELPLG, SOD3, GABRA2, FASLG, ZSCAN10,
S100Z, BEX3, GPATCH2, PTPRQ, RALGDS, RPUSD1, DRD3, TDRD12, MFSD11, INTS15, ACTBL2, MTPN, PARP8, RGS5, SGO2, GNG5B, MTO1, PLCD3, ACBD4, POM121L12, MVD, LZIC, NMNAT1, BEND5, ATG12,
EPHA4, RPE65, ARFGEF3, SUPT20H, OSER1, ISM2, ATP5PB, MPST, TANGO2, ARVCF, NTMT1, ST6GALNAC3, C6orf89, DPF3, MAGI2, ETV3L, ZDHHC16, NRGN, HSH2D, NUCB2, NDUFV2, DNAJC5, ANGPTL3, PLPPR4, ENPP3,
ATP5MGL, NCLN, DEPDC1, GPR34, STUB1, H3C13, SYNGR1, POGLUT3, ESYT3, CD79A, PCGF5, EPPIN, FLRT3, H2AJ, UVRAG, BRAT1, DAW1, CBX1, AKR1E2, CNTROB, TMEM207, MXD3, GASK1A, ARHGEF1, PPM1E,
KNCN, ANP32B, EFCAB9, GGTLC1, KNL1, H2AC21, KASH5, PICALM, KCNA3, SLC49A4, SERHL2, NUDT13, RPP21, CXCL17, UFSP1, TENM4, HHATL, NFKBIE, GCM1, UHMK1, MRPS24, CYP2W1, TBC1D8, TNFAIP2, MAPK3,
OLFML1, TMEM185A, RAPGEF3, HCFC2, SORCS2, CNTNAP4, MIA, LELP1, CBY3, SDR9C7, PHF5A, SLC9C2, BRD3, HECA, FSTL4, HHLA1, SEC16A, NPTN, SEPTIN12, EFHC1, MX1, RDH8, GSTO1, PDE4C, PLET1,
ATP11B, TRIML1, LUC7L, ZNF394, FREM3, CPNE9, RERGL, USHBP1, KIAA0040, NFKBID, APCDD1, ITM2C, WDR70, MMP3, KYAT1, DMAC1, NUDT16, PHB1, DENND6A, ACCS, SCARB1, COQ5, KCNT1, DLEC1, KCNJ15,
RAD54L, RNF126, FKBP1B, TXNL4B, DHX38, ANGPTL6, WDR59, BIRC3, DIRAS2, PTPN1, CEP44, FBXO8, DERL1, STAB1, FAM170B, OAF, PDPN, RPS15A, CERCAM, HSPB1, PGGHG, ZNF420, CFAP206, RD3, DENND10,
TLL2, NAP1L5, GPC4, WDR45, RPS6KA1, SLC44A2, CMTM6, MSANTD2, NPNT, LGMN, OR5P3, SRSF10, JKAMP, SEPTIN3, USP29, MTUS1, DCAF17, METTL8, PDE6B, CDHR3, SMAD5, SMYD5, ATG4A, PMS2, PSMA5,
CEP72, RB1, RNF11, PFDN5, OR52N4, OR6C70, FIZ1, ZNF524, GTF2E2, SLC35H1, PCDHGA7, NDUFB8, UQCR11, JPH3, TSR1, UBE2Q2, WDR37, SCAMP3, RBM5, MCM4, HRCT1, PLSCR1, TSTD1, SPRR3, APBA2,
STX18, GUCA1B, HES3, PRSS21, PPM1D, CPXCR1, GUCA2B, DYNLT2, S100A6, OR6C6, GTPBP3, KLF6, EIF2S1, ATP6V1D, ADRA1A, CLEC10A, PSMB3, FANCI, LRIF1, ZNF654, MTLN, PANX3, CLN3, ZNF346, FAM174B,
UQCC1, KLK11, VCPKMT, RFT1, NOBOX, PCDH17, SHISAL2B, SPMIP2, HHIPL1, EIF2B3, SLC9A5, AK7, FEV, PARD3, SEMA4F, DEGS1, CA5A, REPS1, RPL23, RPL35, CSDE1, POLR1G, NPY2R, KRT10, ACAP1,
COLGALT1, SPATA31F1, TULP4, CHCHD2, OGFOD2, PRODH2, POU5F2, SLC67A1, PLA2G2C, CMC1, CD24, USP28, BMS1, B3GNT2, PRMT8, SSTR1, F2R, MCOLN1, PCNX4, FUNDC2, SH3BGRL, LPIN1, IDS, PPP1CB, CMTM3,
RBM17, SNRNP25, VWA3A, CCDC13, MRPS18B, PPP1R10, CTTN, C2CD2L, TPM1, TCF20, TRIM13, LYNX1, WNT10B, CPSF7, GPR37L1, CALHM6, CXADR, RALY, CDC37L1, TMT1A, AMBP, CMTM8, TAB3, TSKS, MBOAT1,
QARS1, TTR, SCD, MFSD2B, SPEF2, PABIR2, ODF1, EEF1A2, ITGA4, ANO4, ARMC7, MED10, RIBC1, TOX4, CCDC191, PTX4, EPHB4, PYM1, C3AR1, PARL, MTERF4, ZDHHC15, ABHD14A, ABHD14B, EMC10,
SLC35G2, TSPAN10, TACR3, DIMT1, PCDHGA10, KMT2D, ICOSLG, LTA, UQCR10, SLC18B1, SPATA2, OR8D2, ESRRA, SVIL, POLA2, PMS1, ORMDL1, SLC6A1, TEX10, SYNC, NOL8, LAMA4, DDX18, CD37, TRIM2,
SMPD2, PPIL6, ZIK1, RPP25L, CRYBB2, CRYZ, NR2F2, NDUFS4, RGSL1, MYCN, TAF9, THBS3, HOXB8, PIP4K2C, KSR1, FLNA, FOXI2, PGR, RAB31, PLCD4, PCDHGB7, LRRC38, TTLL9, PCDHA9, ZBTB37,
GPATCH8, MZF1, POU2AF1, CPSF2, RCAN1, LIPT1, ATAD3A, MGP, EPHX3, OTUD5, MRI1, KLHL3, CDK18, SIVA1, ATP2B4, LGALS7B, PHKB, ITFG1, CRLS1, ECT2, TMEM69, RAD51AP2, MRPS6, SLC5A3, SYTL2,
WDR5, ZC3HAV1, SLC10A5, MAN1C1, KLHL25, ARL10, ATP8B1, COPG2, IDO2, SLC34A2, CCDC34, ZNF385C, EXTL3, KDM4A, ERCC5, RSPH4A, CYP1A1, PXT1, ZMYND12, IDO1, RPS7, GLB1L2, FEN1, KNDC1, CTR9,
COX7B2, LPIN3, ANKRD40CL, PHTF1, RTL8C, RMDN2, ARHGAP24, STARD8, RAB12, IL5, CAPN10, REXO1, RNF207, CGREF1, GALNT6, ANKRD22, DAND5, CIMIP2A, RPA3, UMAD1, KRT78, ADAM2, ARHGEF18, TOP1MT, LZTFL1,
RCC1, SYSRN, AQP11, LDHB, SCG3, IQCC, ALKBH6, MAPRE1, SELENOM, MPEG1, DSE, ISL2, DYNLT3, ARHGEF10L, PCDHB16, SNED1, OR5D14, BDKRB2, NAPB, LDHA, CFAP276, ITPKB, MALL, CSPG4, WDR48,
ZDHHC1, PAFAH1B3, BECN2, IRAK1, KLHL11, BRK1, CYP4X1, SLPI, ABHD11, RNASE13, OR6B3, OR4C11, MAP3K11, PCNX3, COQ10B, E2F7, SECTM1, ASIC5, GNG11, ZFP28, OPCML, NIT2, SPINT4, CDX4, SLC35F2,
G3BP1, EMC2, ZNF106, E2F2, FAM174A, ZBTB26, GJA5, ACTMAP, PIP5K1A, LGI4, LRMDA, VPREB1, LEF1, TGFBR3, COXFA4, TMEM14A, NAV2, HTR5A, RAG1, IFTAP, FEZF2, EFEMP2, CRB1, LRCOL1, IL25,
MAT2B, CHORDC1, FRA10AC1, DPPA5, ECI2, CMPK1, LMNTD1, API5, GAL3ST4, UGP2, NLRP5, GALR1, IFT74, ICAM4, MLH3, SHCBP1, PJA1, CSNK2B, SMIM11, ERBB3, PGK1, PIGBOS1, PDE11A, PIERCE1, NUDT18,
ALOXE3, OR5B21, RNF144A, SCIN, MRGPRE, HPGDS, UQCRH, EBAG9, ITIH6, OR52P1, TMEM89, TTC9, CASP2, ZNF688, MED12L, RBM42, GPR65, RPS15, NOXO1, TMEM115, MRPS26, ATG10, FKBP1C, RAB22A, TTI1,
RPRD1B, CTXN2, GDNF, SLC35F6, DNAJC9, MANEAL, CENPC, HOXA13, WDR55, SBDS, C8A, SCGB1C2, AKAP3, PNOC, LONRF3, ZNF77, PMVK, DENND4C, SLC1A1, HMGN5, BGLAP, FN1, CLDN9, WRNIP1, WRAP73,
MPHOSPH9, IDH2, PRKAR1A, CLNK, SNIP1, ATF7IP, SGTB, ZNF569, EIF2B5, KRT80, FCSK, TOX2, TEX51, ZSCAN18, SNAPIN, EEF1B2, PRLH, NDUFS1, MALRD1, WNT8A, NMI, CATSPERT, COL18A1, KIF3B, TMC3,
SH3RF2, TLR2, ZNF510, VGLL4, KLHL12, HCLS1, BDKRB1, GPR158, OR1A2, OTUD6B, ESRRG, ZNF213, HEMK2, NELL1, CIRBP, NOP58, RXFP1, EHBP1, TAS1R1, ZFAND2B, TFR2, USP39, DAPP1, FZR1, AGXT2,
FCRLB, TFF2, TUB, DYNC1LI1, SHISA3, ADAMTSL2, ZNF609, HNRNPD, TM9SF2, EMC8, COX4I1, CRYBA1, IST1, OR2A25, MYO3B, ZUP1, ZNF205, IBA57, SMAD4, STK25, SORBS1, GLIS2, TSSK6, FCF1, AREL1,
B3GALT4, NPEPL1, PTBP2, GPR55, SRPK2, LSMEM1, GPHA2, LRIG1, BBS7, FUCA1, CABLES1, PDE1A, FAM13C, BHLHE22, PA2G4, P4HB, DDOST, SPMAP2L, ZKSCAN7, TICAM1, RYR1, SZRD1, ESR2, PTGFRN, GRINA,
BPIFB4, SLC3A2, SYNE4, ULK2, RBCK1, CSF3, KCNJ3, DNAJA3, VASN, ZBTB7C, TENM2, AREG, LRP12, ADAP1, SERP1, EIF2A, LNPEP, MLKL, ZDHHC5, PSME3, FZD9, RUNDC3A, MANSC4, PAPSS1, SLC16A11

Link: https://ncbi.nlm.nih.gov/gene/114604
